arachidonate metabolic process
Danio rerio, ZFIN single-gene phenotypes, by affected structure or process

The chemical reactions and pathways involving arachidonic acid, a straight chain fatty acid with 20 carbon atoms and four double bonds per molecule. Arachidonic acid is the all-Z-(5,8,11,14)-isomer.

Identifier: GO:0019369
Synonyms: arachidonic acid metabolic process; arachidonic acid metabolism
Parent terms: is a long-chain fatty acid metabolic process; is a icosanoid metabolic process; is a unsaturated fatty acid metabolic process; is a olefinic compound metabolic process
Aspect: biological process

Genes whose perturbation gives this phenotype (1):
- srebf1 (sterol regulatory element binding transcription factor 1): (increased process quality) srebf1<biu101/biu101> (AB) ZDB-PUB-201020-51
